Transcription factor: Ets2 (Ets proto-oncogene 2, transcription factor)
Species: Mus musculus
Database: TransmiR v3, ChIP-seq

Level 1: binding at a predicted promoter (111):
- mmu-mir-101c
- mmu-mir-106b
- mmu-mir-1195
- mmu-mir-12180
- mmu-mir-12182
- mmu-mir-12185
- mmu-mir-12187
- mmu-mir-12188
- mmu-mir-12191
- mmu-mir-12196
- mmu-mir-12197
- mmu-mir-12206
- mmu-mir-1231
- mmu-mir-1271
- mmu-mir-128-1
- mmu-mir-138-2
- mmu-mir-146b
- mmu-mir-152
- mmu-mir-182
- mmu-mir-183
- mmu-mir-1893
- mmu-mir-1905
- mmu-mir-191
- mmu-mir-1933
- mmu-mir-1934
- mmu-mir-1945
- mmu-mir-1946b
- mmu-mir-1956
- mmu-mir-1970b
- mmu-mir-203b
- mmu-mir-219a-1
- mmu-mir-21a
- mmu-mir-23b
- mmu-mir-24-1
- mmu-mir-25
- mmu-mir-27b
- mmu-mir-2861
- mmu-mir-29b-2
- mmu-mir-29c
- mmu-mir-3063
- mmu-mir-3079
- mmu-mir-3083b
- mmu-mir-3086
- mmu-mir-3093
- mmu-mir-322
- mmu-mir-339
- mmu-mir-351
- mmu-mir-3960
- mmu-mir-3969
- mmu-mir-425
- mmu-mir-497b
- mmu-mir-503
- mmu-mir-505
- mmu-mir-5098
- mmu-mir-5104b
- mmu-mir-5106
- mmu-mir-5113
- mmu-mir-5119
- mmu-mir-5124a
- mmu-mir-5136
- mmu-mir-5615-1
- mmu-mir-5620
- mmu-mir-5624
- mmu-mir-5627
- mmu-mir-6236
- mmu-mir-6417
- mmu-mir-6546
- mmu-mir-688
- mmu-mir-6909
- mmu-mir-6924
- mmu-mir-6926
- mmu-mir-6929
- mmu-mir-6930
- mmu-mir-6932
- mmu-mir-6934
- mmu-mir-695
- mmu-mir-6992
- mmu-mir-700
- mmu-mir-7000
- mmu-mir-7001
- mmu-mir-7004
- mmu-mir-7019
- mmu-mir-7021
- mmu-mir-7023
- mmu-mir-7025
- mmu-mir-7032
- mmu-mir-7040
- mmu-mir-7043
- mmu-mir-7048
- mmu-mir-7055
- mmu-mir-707
- mmu-mir-7073
- mmu-mir-7076
- mmu-mir-7086
- mmu-mir-7088
- mmu-mir-7118
- mmu-mir-7119
- mmu-mir-718
- mmu-mir-7235
- mmu-mir-7655
- mmu-mir-7658
- mmu-mir-7b
- mmu-mir-8100
- mmu-mir-8102
- mmu-mir-8111
- mmu-mir-8120
- mmu-mir-872
- mmu-mir-9-1
- mmu-mir-93
- mmu-mir-96
- mmu-mir-9769

Level 2: binding at a promoter supported by high-throughput data (241):
mmu-let-7f-2 mmu-mir-101b mmu-mir-103-1 mmu-mir-103-2 mmu-mir-1191a mmu-mir-1291 mmu-mir-1306 mmu-mir-140 mmu-mir-148b mmu-mir-151 mmu-mir-155 mmu-mir-15b mmu-mir-16-2 mmu-mir-1839 mmu-mir-1843b mmu-mir-185 mmu-mir-186 mmu-mir-1894 mmu-mir-1898 mmu-mir-1902 mmu-mir-1929 mmu-mir-1930 mmu-mir-1938 mmu-mir-1942 mmu-mir-1943
mmu-mir-1947 mmu-mir-1949 mmu-mir-1950 mmu-mir-1951 mmu-mir-1955 mmu-mir-1958 mmu-mir-1960 mmu-mir-1964 mmu-mir-1967 mmu-mir-203 mmu-mir-207 mmu-mir-219b mmu-mir-219c mmu-mir-22 mmu-mir-26a-2 mmu-mir-28c mmu-mir-3057 mmu-mir-3061 mmu-mir-3062 mmu-mir-3064 mmu-mir-3066 mmu-mir-3068 mmu-mir-3069 mmu-mir-3075 mmu-mir-3076
mmu-mir-3077 mmu-mir-3082 mmu-mir-3084-1 mmu-mir-3084-2 mmu-mir-3087 mmu-mir-3088 mmu-mir-3091 mmu-mir-3094 mmu-mir-3098 mmu-mir-30c-1 mmu-mir-30d mmu-mir-30e mmu-mir-3112 mmu-mir-3113 mmu-mir-32 mmu-mir-320 mmu-mir-331 mmu-mir-343 mmu-mir-3473d mmu-mir-3473e mmu-mir-3473g mmu-mir-350 mmu-mir-3569 mmu-mir-3572 mmu-mir-361
mmu-mir-3618 mmu-mir-3620 mmu-mir-378a mmu-mir-423 mmu-mir-5046 mmu-mir-5116 mmu-mir-5121 mmu-mir-5122 mmu-mir-5123 mmu-mir-5125 mmu-mir-5130 mmu-mir-5131 mmu-mir-5132 mmu-mir-5133 mmu-mir-5134 mmu-mir-546 mmu-mir-5619 mmu-mir-5621 mmu-mir-5622 mmu-mir-6345 mmu-mir-6359 mmu-mir-6371 mmu-mir-6374 mmu-mir-6403 mmu-mir-6407
mmu-mir-6516 mmu-mir-6539 mmu-mir-6541 mmu-mir-664 mmu-mir-671 mmu-mir-6769b mmu-mir-677 mmu-mir-678 mmu-mir-686 mmu-mir-6897 mmu-mir-6898 mmu-mir-6900 mmu-mir-6902 mmu-mir-6904 mmu-mir-6905 mmu-mir-6907 mmu-mir-6908 mmu-mir-6911 mmu-mir-6912 mmu-mir-6913 mmu-mir-692-1 mmu-mir-6920 mmu-mir-6921 mmu-mir-6922 mmu-mir-6928
mmu-mir-693 mmu-mir-6931 mmu-mir-6933 mmu-mir-6936 mmu-mir-6939 mmu-mir-6946 mmu-mir-6947 mmu-mir-6948 mmu-mir-6951 mmu-mir-6952 mmu-mir-6955 mmu-mir-6959 mmu-mir-6960 mmu-mir-6963 mmu-mir-6965 mmu-mir-6966 mmu-mir-6967-1 mmu-mir-6967-2 mmu-mir-697 mmu-mir-6970 mmu-mir-6971 mmu-mir-6975 mmu-mir-6979 mmu-mir-698 mmu-mir-6983
mmu-mir-6984 mmu-mir-6986 mmu-mir-6987 mmu-mir-6988 mmu-mir-6994 mmu-mir-6998 mmu-mir-6999 mmu-mir-7002 mmu-mir-7003 mmu-mir-7006 mmu-mir-7008 mmu-mir-7009 mmu-mir-7015 mmu-mir-702 mmu-mir-7024 mmu-mir-7026 mmu-mir-7027 mmu-mir-7028 mmu-mir-7029 mmu-mir-7030 mmu-mir-7033 mmu-mir-7034 mmu-mir-7036a mmu-mir-7036b mmu-mir-7037
mmu-mir-7038 mmu-mir-7039 mmu-mir-7042 mmu-mir-7046 mmu-mir-7050 mmu-mir-7052 mmu-mir-7053 mmu-mir-7054 mmu-mir-7057 mmu-mir-706 mmu-mir-7061 mmu-mir-7063 mmu-mir-7064 mmu-mir-7065 mmu-mir-7067 mmu-mir-7068 mmu-mir-7069 mmu-mir-7070 mmu-mir-7074 mmu-mir-7075 mmu-mir-7079 mmu-mir-7081 mmu-mir-7082 mmu-mir-7084 mmu-mir-7087
mmu-mir-7089 mmu-mir-709 mmu-mir-7090 mmu-mir-7092 mmu-mir-7116 mmu-mir-7117 mmu-mir-719 mmu-mir-7219 mmu-mir-7225 mmu-mir-7237 mmu-mir-744 mmu-mir-7578 mmu-mir-7647 mmu-mir-7648 mmu-mir-7650 mmu-mir-7651 mmu-mir-7652 mmu-mir-7654 mmu-mir-7661 mmu-mir-7663 mmu-mir-7665 mmu-mir-7667 mmu-mir-7670 mmu-mir-7672 mmu-mir-7674
mmu-mir-7682 mmu-mir-7687 mmu-mir-7a-1 mmu-mir-8092 mmu-mir-8093 mmu-mir-8094 mmu-mir-8098 mmu-mir-8101 mmu-mir-8103 mmu-mir-8107 mmu-mir-8108 mmu-mir-8112 mmu-mir-8114 mmu-mir-8118 mmu-mir-877 mmu-mir-98
